Relations of Homo sapiens GCSH in MSigDB transcription factor motif sets, through Pathway Commons

GCSH has its expression controlled by HIF1A; MAX; MYC; MYCN.